microRNA set: GGAGUGU
Species: Gallus gallus
Database: miEAA, miRBase Seed family mature

microRNAs (1):
gga-miR-122-5p
